# quercetin 2,3-dioxygenase activity

Organism: Rattus norvegicus
Source: Gene Ontology annotations
Aspect: molecular function
Evidence codes: IBA biological aspect of ancestor; IEA electronic annotation; ISO sequence orthology; ISS sequence or structural similarity

Catalysis of the reaction: H+ + O2 + quercetin = 2-(3,4-dihydroxybenzoyloxy)-4,6-dihydroxybenzoate + CO.

Genes annotated directly (1):
- Pir (pirin): enables, IEA; ISS; IBA; ISO

Identifier: GO:0008127
Parent terms: is a oxidoreductase activity, acting on single donors with incorporation of molecular oxygen, incorporation of two atoms of oxygen
